Organism: Homo sapiens
Source: Rat Genome Database disease ontology annotations
Evidence codes: IAGP association of genotype and phenotype

Genes annotated directly (1):
- GTF3C3 (general transcription factor IIIC subunit 3): IAGP from ClinVar; IAGP from OMIM; IAGP from ClinVar PMID:25741868

Disease: neurodevelopmental disorder with dysmorphic facies, brain anomalies, and seizures
An autosomal recessive intellectual developmental disorder characterized by microcephaly, impaired intellectual development, seizures, brain abnormalities seen on MRI, and variable dysmorphic facial features that has material basis in homozygous or compound heterozygous mutation in the GTF3C3 gene on chromosome 2q33.
Identifier: DOID:0070810
Synonyms: NEDFBS
Parent terms: is a autosomal recessive intellectual developmental disorder; is a microcephaly; is a Facies
